GO term: nucleotide catabolic process
Species: Schizosaccharomyces pombe
Database: Gene Ontology annotations
Description: The chemical reactions and pathways resulting in the breakdown of nucleotides, any nucleoside that is esterified with (ortho)phosphate or an oligophosphate at any hydroxyl group on the glycose moiety; may be mono-, di- or triphosphate; this definition includes cyclic-nucleotides (nucleoside cyclic phosphates).
Identifier: GO:0009166
Synonyms: nucleotide breakdown; nucleotide catabolism; nucleotide degradation
Parent terms: is a nucleotide metabolic process; is a nucleoside phosphate catabolic process
Child terms with annotated genes: purine nucleotide catabolic process (19); pyrimidine nucleotide catabolic process (2); deoxyribonucleoside triphosphate catabolic process (2); cyclic nucleotide catabolic process (1); ribonucleotide catabolic process (17); diadenosine polyphosphate catabolic process (3); pyridine nucleotide catabolic process (14)
Aspect: biological process
Evidence codes: IBA biological aspect of ancestor; IEA electronic annotation

Genes annotated directly (4):
- SPOM_SPAC24B11.05 (pyrimidine 5'-nucleotidase): involved in, IBA
- SPOM_SPAC1039.02 (phosphoprotein phosphatase): involved in, IEA
- SPOM_SPBPB2B2.06C (phosphoprotein phosphatase): involved in, IEA
- SPOM_SPAC17G6.03 (phosphoprotein phosphatase): involved in, IEA

Further genes annotated to more specific terms (22):
- aph1 (bis(5'-nucleosidyl)-tetraphosphatase)
- aps1 (diadenosine 5',5'''-p1,p6-hexaphosphate hydrolase Aps1)
- cgs2 (dual-specifity cAMP/cGMP phosphodiesterase Cgs2)
- dut1 (deoxyuridine 5'-triphosphate nucleotidohydrolase)
- eno101 (enolase)
- eno102 (enolase)
- fba1 (fructose-bisphosphate aldolase Fba1)
- gpd3 (glyceraldehyde 3-phosphate dehydrogenase Gpd3)
- gpm1 (phosphoglycerate mutase Gpm1)
- ham1 (nucleoside triphosphatase Ham1)
- hxk1 (hexokinase 1)
- hxk2 (hexokinase 2)
- isn1 (IMP 5'-nucleotidase)
- nit1 (nitrilase superfamily protein)
- pfk1 (6-phosphofructokinase)
- pgi1 (glucose-6-phosphate isomerase)
- pgk1 (phosphoglycerate kinase Pgk1)
- pyk1 (pyruvate kinase)
- SPOM_SPBC1778.03C (NADH pyrophosphatase)
- tdh1 (glyceraldehyde-3-phosphate dehydrogenase Tdh1)
- tpi1 (triose-phosphate isomerase Tpi1)
- ynd1 (apyrase)
